microRNA set: olfactory bulb development
Species: Homo sapiens
Database: miEAA, miRPathDB GO Biological process mature

microRNAs (3):
- hsa-miR-219a-5p
- hsa-miR-4782-3p
- hsa-miR-548n
